Endomyocardial Fibrosis
Homo sapiens, Harmonizome dataset DisGeNET Gene-Phenotype Associations

Link: https://www.disgenet.org/browser/0/1/0/C0553980
Set type: phenotype
Association: gene-phenotype associations curated from genetic association studies
Measurement: genetic association by data aggregation from genome-wide association and other genetic association studies

Genes (19):
FNDC5, TGFB1, LDB3, COL3A1, IGF2R, ADRB1, AGT, SP110, SIRT4, MYL3, CCL2, UTS2, UTS2R, CCN2, PDGFRA, ACE2, VCL, ACTN2, ACE
